microRNA set: mmu05330 Allograft rejection
Species: Mus musculus
Database: miEAA, miRWalk Pathways mature

microRNAs (9):
mmu-miR-125b-5p, mmu-miR-146a-5p, mmu-miR-21a-5p, mmu-miR-223-3p, mmu-miR-298-5p, mmu-miR-324-3p, mmu-miR-351-5p, mmu-miR-466l-3p, mmu-mir-483
